Organism: Homo sapiens
Source: Enrichr library DisGeNET
Set type: genes associated with a disease
Resource: https://www.disgenet.org

Genes (15):
- ATPSCKMT (ATP synthase c subunit lysine N-methyltransferase)
- CCT5 (chaperonin containing TCP1 subunit 5)
- COMT (catechol-O-methyltransferase)
- CRHBP (corticotropin releasing hormone binding protein)
- DRD3 (dopamine receptor D3)
- GCH1 (GTP cyclohydrolase 1)
- HTR2A (5-hydroxytryptamine receptor 2A)
- IL10 (interleukin 10)
- IL4 (interleukin 4)
- MC2R (melanocortin 2 receptor)
- MTG1 (mitochondrial ribosome associated GTPase 1)
- OPRM1 (opioid receptor mu 1)
- POMC (proopiomelanocortin)
- SCN9A (sodium voltage-gated channel alpha subunit 9)
- SERPINA6 (serpin family A member 6)

Set: Widespread Chronic Pain
